Organism: Homo sapiens
Source: Enrichr library Virus-Host PPI P-HIPSTer 2020
Set type: human proteins that interact, or are predicted to interact, with a virus or viral protein
Resource: http://phipster.org/

Genes (31):
- APP (amyloid beta precursor protein)
- ATM (ATM serine/threonine kinase)
- BAG3 (BAG cochaperone 3)
- BRCA1 (BRCA1 DNA repair associated)
- ELAVL1 (ELAV like RNA binding protein 1)
- FN1 (fibronectin 1)
- GRB2 (growth factor receptor bound protein 2)
- NPM1 (nucleophosmin 1)
- RAD23B (RAD23 nucleotide excision repair protein B)
- SFN (stratifin)
- SIRT1 (sirtuin 1)
- SQSTM1 (sequestosome 1)
- SRC (SRC proto-oncogene, non-receptor tyrosine kinase)
- STAT1 (signal transducer and activator of transcription 1)
- STAT3 (signal transducer and activator of transcription 3)
- SUMO1 (small ubiquitin like modifier 1)
- TAP2 (transporter 2, ATP binding cassette subfamily B member)
- TARS1 (threonyl-tRNA synthetase 1)
- TERF1 (telomeric repeat binding factor 1)
- TERF2 (telomeric repeat binding factor 2)
- TK1 (thymidine kinase 1)
- TRIM28 (tripartite motif containing 28)
- UBC (ubiquitin C)
- VCAM1 (vascular cell adhesion molecule 1)
- VCP (valosin containing protein)
- YWHAB (tyrosine 3-monooxygenase/tryptophan 5-monooxygenase activation protein beta)
- YWHAE (tyrosine 3-monooxygenase/tryptophan 5-monooxygenase activation protein epsilon)
- YWHAG (tyrosine 3-monooxygenase/tryptophan 5-monooxygenase activation protein gamma)
- YWHAH (tyrosine 3-monooxygenase/tryptophan 5-monooxygenase activation protein eta)
- YWHAQ (tyrosine 3-monooxygenase/tryptophan 5-monooxygenase activation protein theta)
- YWHAZ (tyrosine 3-monooxygenase/tryptophan 5-monooxygenase activation protein zeta)

Gene list: Human papillomavirus type 147 replication protein (gene: E1)
